Organism: Homo sapiens
Source: Harmonizome dataset DisGeNET Gene-Disease Associations
Set type: disease
Association: gene-disease associations curated from genetic association studies
Measurement: genetic association by data aggregation from genome-wide association and other genetic association studies

Genes (17):
- AFG3L2 (AFG3 like matrix AAA peptidase subunit 2)
- ATN1 (atrophin 1)
- CERS1 (ceramide synthase 1)
- CHD2 (chromodomain helicase DNA binding protein 2)
- CLN6 (CLN6 transmembrane ER protein)
- EPM2A (EPM2A glucan phosphatase, laforin)
- GOSR2 (golgi SNAP receptor complex member 2)
- KCNC1 (potassium voltage-gated channel subfamily C member 1)
- LMNB2 (lamin B2)
- NEU1 (neuraminidase 1)
- NHLRC1 (NHL repeat containing E3 ubiquitin protein ligase 1)
- PRDM8 (PR/SET domain 8)
- PRNP (prion protein (Kanno blood group))
- SACS (sacsin molecular chaperone)
- SERPINI1 (serpin family I member 1)
- TBC1D24 (TBC1 domain family member 24)
- TSC1 (TSC complex subunit 1)

Gene set: Familial Progressive Myoclonic Epilepsy
Link: https://www.disgenet.org/browser/0/1/0/C0751777
